# hypotrichosis 13

Organism: Caenorhabditis elegans
Source: Alliance of Genome Resources disease annotations
Evidence codes: IEA electronic annotation

A hypotrichosis that has material basis in a autosomal dominant mutation of the KRT71 gene on chromosome 12q13.13.

Associated genes (5):
- ifa-1 (Intermediate filament protein A;Intermediate filament protein ifa-1): implicated via orthology, IEA based on Krt71 (Mmu)
- ifa-3 (Intermediate filament protein ifa-3): implicated via orthology, IEA based on Krt71 (Mmu)
- ifb-1 (Intermediate filament protein ifb-1): implicated via orthology, IEA based on KRT71 (Hsa)
- ifb-2 (Intermediate filament protein ifb-2): implicated via orthology, IEA based on Krt71 (Mmu)
- mua-6 (Intermediate filament protein ifa-2): implicated via orthology, IEA based on Krt71 (Mmu)

Identifier: DOID:0110710
Synonyms: HYPT13
Parent terms: is a autosomal dominant disease; is a hypotrichosis
